Organism: Danio rerio
Source: Alliance of Genome Resources curated wild-type expression
Aspect: zebrafish anatomy

Genes expressed here (3):
- calca (calcitonin related polypeptide alpha): (Adult, RT-PCR) PMID:21542008; (Larval:Day 5, RNA in situ) PMID:16680726; 1 more
- duoxa (dual oxidase maturation factor): (Larval:Day 4, RNA in situ) PMID:21737742
- duox (dual oxidase): (Larval:Day 4, RNA in situ) PMID:21737742; (Larval:Day 4, RNA in situ) PMID:20709024

Structure: ultimobranchial body
Glands that produce calcitonin.  In adult fish the glands lie as two groups of follicles at the transverse septum close to the sinus venosus.
Identifier: ZFA:0001448
Synonyms: ultimobranchial bodies
Parent terms: is a multi-tissue structure; part of endocrine system
